Structure: facial prominence
Species: Mus musculus
Database: Alliance of Genome Resources curated wild-type expression
Identifier: EMAPA:38183
Parent terms: part of face
Child terms with annotated genes: nasal process (395); mandibular process (818); maxillary process (1814); facial prominence ectoderm (89); facial prominence mesenchyme (223)
Aspect: anatomical structure
Further genes annotated only to more specific terms: 2388

Genes expressed here (51):
- Armcx1 (armadillo repeat containing, X-linked 1): (TS19, RT-PCR) PMID:36685938; (TS20, RT-PCR) PMID:36685938; 1 more
- Axin2 (axin 2): (TS16, RT-PCR) PMID:26661618
- Bmp4 (bone morphogenetic protein 4): (TS16, RT-PCR) PMID:26661618; (TS16, RNA in situ) PMID:12694205
- Bmpr1a (bone morphogenetic protein receptor, type 1A): (TS21, RNA in situ) PMID:21185278
- C2cd3 (C2 calcium-dependent domain containing 3): (TS19, western) PMID:34211969
- Cdk13 (cyclin dependent kinase 13): (TS17, knock-in reporter) PMID:39556044
- Chrm1 (cholinergic receptor, muscarinic 1, CNS): (TS19, immunohistochemistry) PMID:36685938; (TS20, immunohistochemistry) PMID:36685938
- Col17a1 (collagen, type XVII, alpha 1): (TS19, RT-PCR) PMID:36685938; (TS17, RT-PCR) PMID:36685938
- Dlx1 (distal-less homeobox 1): (TS14, RNA in situ) PMID:41253813; (TS16, RNA in situ) PMID:41253813
- Dlx2 (distal-less homeobox 2): (TS14, RNA in situ) PMID:41253813; (TS16, RNA in situ) PMID:41253813
- Eno3 (enolase 3, beta muscle): (TS17, RNA in situ) PMID:36685938; (TS20, RNA in situ) PMID:36685938; 1 more
- Ets2 (Ets proto-oncogene 2, transcription factor): (TS17, RT-PCR) PMID:39085358
- Fgf10 (fibroblast growth factor 10): (TS16, RT-PCR) PMID:26661618
- Fgf18 (fibroblast growth factor 18): (TS20, immunohistochemistry) PMID:36685938; (TS19, immunohistochemistry) PMID:36685938
- Fgf3 (fibroblast growth factor 3): (TS16, RT-PCR) PMID:26661618
- Fgf4 (fibroblast growth factor 4): (TS16, RT-PCR) PMID:26661618
- Fgf7 (fibroblast growth factor 7): (TS16, RT-PCR) PMID:26661618
- Fgf8 (fibroblast growth factor 8): (TS16, RT-PCR) PMID:26661618
- Fgf9 (fibroblast growth factor 9): (TS16, RT-PCR) PMID:26661618
- Fos (Fos proto-oncogene, AP-1 transcription factor subunit): (TS20, immunohistochemistry) PMID:36685938; (TS19, immunohistochemistry) PMID:36685938
- Foxl2 (forkhead box L2): (TS17, RNA in situ) PMID:41253813
- Gdf7 (growth differentiation factor 7): (TS20, immunohistochemistry) PMID:36685938
- Gli3 (GLI-Kruppel family member GLI3): (TS19, western) PMID:34211969
- Gsc (goosecoid homeobox): (TS17, RNA in situ) PMID:41253813
- Gtpbp8 (GTP-binding protein 8 (putative)): (TS19, RT-PCR) PMID:36685938; (TS20, RT-PCR) PMID:36685938; 1 more
- Hey2 (hairy/enhancer-of-split related with YRPW motif 2): (TS19, RT-PCR) PMID:36685938; (TS20, RT-PCR) PMID:36685938; 1 more
- Igf2bp1 (insulin-like growth factor 2 mRNA binding protein 1): (TS20, knock-in reporter) PMID:15121863; (TS17, RNA in situ) PMID:15121863; 1 more
- Inhba (inhibin beta-A): (TS20, immunohistochemistry) PMID:36685938; (TS19, immunohistochemistry) PMID:36685938; 1 more
- Irx5 (Iroquois homeobox 5): (TS17, RNA in situ) PMID:41253813
- Krt5 (keratin 5): (TS20, RT-PCR) PMID:36685938; (TS17, RT-PCR) PMID:36685938; 2 more
- Krt6a (keratin 6A): (TS19, RT-PCR) PMID:36685938; (TS20, RT-PCR) PMID:36685938
- Lef1 (lymphoid enhancer binding factor 1): (TS16, RT-PCR) PMID:26661618; (TS17, RNA in situ) PMID:41253813
- Lhx8 (LIM homeobox protein 8): (TS16, RNA in situ) PMID:41253813; (TS17, RNA in situ) PMID:41253813
- Mecom (MDS1 and EVI1 complex locus): (TS17, RNA in situ) PMID:41253813
- Meis2 (Meis homeobox 2): (TS17, RNA in situ) PMID:41253813; (TS16, RNA in situ) PMID:41253813
- Msx1 (msh homeobox 1): (TS16, RT-PCR) PMID:26661618
- Msx2 (msh homeobox 2): (TS16, RT-PCR) PMID:26661618
- Mycn (Mycn proto-oncogene, bHLH transcription factor): (TS15, RNA in situ) PMID:11756639
- Numa1 (nuclear mitotic apparatus protein 1): (TS17, RT-PCR) PMID:36685938; (TS19, RT-PCR) PMID:36685938; 1 more
- Pax1 (paired box 1): (TS17, RT-PCR) PMID:36685938; (TS20, RT-PCR) PMID:36685938
- Pax3 (paired box 3): (TS17, RNA in situ) PMID:41253813
- Pax6 (paired box 6): (TS17, immunohistochemistry) PMID:38501709
- Ptch2 (patched 2): (TS18, immunohistochemistry) PMID:34979374; (TS20, RNA in situ) PMID:34979374; 2 more
- Runx2 (runt related transcription factor 2): (TS19, RNA in situ) PMID:39831750
- Shh (sonic hedgehog signaling molecule): (TS16, RT-PCR) PMID:26661618
- Shox2 (SHOX homeobox 2): (TS17, RNA in situ) PMID:39389973
- Tnmd (tenomodulin): (TS20, RT-PCR) PMID:36685938; (TS19, RT-PCR) PMID:36685938
- Ttr (transthyretin): (TS20, RT-PCR) PMID:36685938; (TS19, RT-PCR) PMID:36685938
- Wls (wntless WNT ligand secretion mediator): (TS16, RT-PCR) PMID:26661618
- Wnt16 (WNT family member 16): (TS19, immunohistochemistry) PMID:36685938; (TS20, immunohistochemistry) PMID:36685938
- Wnt5a (WNT family member 5A): (TS21, RNA in situ) PMID:27741242
